OVOL3 (ovo like zinc finger 3)
Homo sapiens, ChEA3 tissue library, prostate

Content: genes co-expressed with the factor in samples of this tissue

Co-expressed genes (300):
DMRT2, FOXI1, PLSCR5, ATP6V1G3, SBK2, ASCL4, ATP6V0A4, HOXC11, GPRC6A, KCNJ4, RP11-420K14.2, RP5-831C21.1, IGKV3D-7, RCOR2, FRMD7, PYY, HEPACAM2, GUCA1A, DGKI, BRINP2, ATP6V1C2, RP11-451F20.1, FMO1, LIN28B, GRB14,
OLIG3, KRTAP5-8, CNR1, ATP6V1B1, PCDH8P1, ALKAL1, PRSS29P, HMX2, PLEKHJ1, CYP3A7, GNG13, TUBB2B, RP11-420O16.2, TLX3, GNAT3, IRAG2, HOXC10, COL9A3, HMX3, CH17-13I23.2, DRD5P2, DRD5, MYCN, TRPM5, DRD5P1,
FBN3, RGS13, HTR3E, POU2AF2, IGHV5-78, NKAIN1P1, PIMREG, KCNB2, PLCB2, RGS21, BMX, CORO2B, AVIL, CNPY1, NOXO1, RP11-330H6.5, IL17RB, STK32A, RAB33A, BIK, POU2F3, MATK, RBM38, LEUTX, OLIG1,
CHAT, RP11-321E2.10, USP41P, CNTN6, MAG, BNIP5, NAT14, HOXC5, KERA, APOBEC1, PSD2, SPIB, AVPR2, CPB1, RP11-109N23.6, PRR22, MYBPC2, CENPV, RP11-118B18.3, RP11-432M8.17, SH2D6, KIT, KCNH3, HLA-DPB2, DPYSL5,
DMRT3, RP11-432M8.11, ZNF521, CCL25, POU4F1, CCKBR, CRB3P1, UBE2QL1, RP11-540B6.2, FGF16, PIK3R5, CCNP, DAZ2, MACROH2A2, ATP6V0D2, PAFAH1B3, IGHVII-60-1, RP11-420K14.3, USH1C, PAK5, LZTS1, SCN3A, SOSTDC1, KCNG2, NEUROG1,
ASCL3, ATP2A3, TOMM40, TSPAN12, PRAMEF4, ALOX5, HCK, UCP2, MTFP1, RP11-546B8.6, NT5DC2, CSK, MFNG, CALHM1, DPYSL3, HSFY4P, ARHGEF19, RBP1, OGDHL, RP11-321E2.13, PROM1, CTD-2545M3.6, BARX2, LIMD2, CLN6,
LSM7, RPUSD1, GNB3, SMTNL2, CNIH2, TNMD, PTDSS2, DLL3, RP4-738P11.4, AL590762.7, DMRTB1, HERC2P10, TUBA1A, RP11-63E5.1, NMU, TEDC2, OLIG2, FADS2B, RCC2, GTF3C5, ALPK3, TSSC4, MRPS34, NRTN, SPINDOC,
MEX3A, MAD2L2, NCF4, BAX, SMARCB1, DDX39A, PDXP, TMEM108, ISM2, KHDC1P1, SNRPA, EXOSC5, OPCML, PDE2A, WNT6, CDKAL1, MRPS26, AC018641.7, CALHM3, KCNIP4, STMN1, TCF3, B4GALNT4, ARHGAP4, SLC5A6,
ADAMTS18, CCAR2, RP11-834C11.12, THEM6, ZMYND19, SAE1, GLDC, ADAMTS19, STK31, YDJC, GJB7, MRPL28, RP1-228P16.1, CORO7, ALYREF, CABLES1, PPP5C, HNRNPAB, TAC3, MRPL12, GFI1B, SARS2, CENPW, DYNC2I2, TAGLN3,
TAMALIN, ADM5, RP11-178C3.8, RP11-561N12.5, RP11-529A4.12, KLK12, ZBED10P, SNRPF, THOP1, HSPBP1, MCM7, TRMU, FLAD1, SOX2, AC006539.2, ANKRD13B, SNRPB, DHX30, OXGR1, TRIM53AP, WSCD1, DBN1, WDR18, EPOP, APBA2,
CPSF4, AURKB, MTA2, SRSF2, SGTA, PIF1, UHRF1, TRAP1, MRPS24, CFAP119, CHTF18, SNRNP25, DUS1L, TIMM44, LINGO1, DGKZ, INTS6L, HAUS1, ST6GALNAC5, ZNF48, MRM1, RP11-432M8.8, ENO3, PRMT1, MRPL40P1,
NDUFB8, ARMC6, AB019438.66, KHDC1L, ZNF668, KDM1A, RBFOX1, PDCL2, DOHH, LANCL3, RP11-448K10.1, CSNK1G2, TELO2, LYPD1, REC8, BUB3, CTU2, CBX2, CLCN2, MBD3, H2BW2, PUS1, CEMP1, DIRAS2, MRPL4
